# all-trans retinal binding

Organism: Rattus norvegicus
Source: Gene Ontology annotations
Aspect: molecular function
Evidence codes: IEA electronic annotation; ISO sequence orthology

Binding to all-trans retinal, a compound that plays an important role in the visual process in most vertebrates. All-trans retinal (trans r., visual yellow) results from the bleaching of rhodopsin by light, in which the 11-cis form is converted to the all-trans form. Retinal is one of the forms of vitamin A.

Genes annotated directly (4):
- Abca4 (ATP binding cassette subfamily A member 4): enables, ISO
- Adh4 (alcohol dehydrogenase 4 (class II), pi polypeptide): enables, ISO
- Cyp2w1 (cytochrome P450, family 2, subfamily w, polypeptide 1): enables, IEA; ISO
- Opn3 (opsin 3): enables, IEA; ISO

Identifier: GO:0005503
Synonyms: all-trans retinaldehyde binding; trans retinal binding; visual yellow binding
Parent terms: is a retinal binding
